# patterned macular dystrophy 3

Organism: Rattus norvegicus
Source: Alliance of Genome Resources disease annotations
Evidence codes: IEA electronic annotation

A patterned macular dystrophy characterized by a 'dry desert land' pattern of the fundus, involving the posterior pole initially and progressing from the temporal fovea to the periphery of the retina developing in the fourth or fifth decade of life that has material basis in heterozygous mutation in the MAPKAPK3 gene on chromosome 3p21.

Associated genes (1):
- Mapkapk3 (MAPK activated protein kinase 3): implicated via orthology, IEA based on MAPKAPK3 (Hsa)

Identifier: DOID:0060865
Synonyms: MAPKAPK3-RELATED CONDITION; MARTINIQUE CRINKLED RETINAL PIGMENT EPITHELIOPATHY; MDPT3
Parent terms: is a patterned macular dystrophy
